Gene-disease associations from all sources, text mining included, DisGeNET
Organism: Homo sapiens

DYSPROTHROMBINEMIA PROTHROMBIN HIMI-II: F2
DYSTONIA 1, TORSION, AUTOSOMAL DOMINANT: TOR1A, THAP1, GCH1, GRM5, SLC6A3
DYSTONIA 1, TORSION, LATE-ONSET: TOR1A
DYSTONIA 13, TORSION: DYT13
DYSTONIA 17, TORSION, AUTOSOMAL RECESSIVE (disorder): DYT17
DYSTONIA 2, TORSION, AUTOSOMAL RECESSIVE (disorder): HPCA
DYSTONIA 21: DYT21
DYSTONIA 23: CIZ1
DYSTONIA 24: ANO3
DYSTONIA 25: GNAL, THAP1
DYSTONIA 26, MYOCLONIC: KCTD17
DYSTONIA 27: COL6A3
DYSTONIA 28, CHILDHOOD-ONSET: KMT2B
DYSTONIA 4, TORSION, AUTOSOMAL DOMINANT (disorder): TUBB4A, ABCB6
DYSTONIA 7, TORSION (disorder): CIZ1
DYSTONIA, CHILDHOOD-ONSET, WITH OPTIC ATROPHY AND BASAL GANGLIA ABNORMALITIES: MECR
DYSTONIA, DOPA-RESPONSIVE, WITH OR WITHOUT HYPERPHENYLALANINEMIA, AUTOSOMAL RECESSIVE (disorder): TH, GCH1, PRL, SLC6A3
DYSTONIA, MITOCHONDRIAL: TRNC
Dactylitis: TNF, HLA-B, ACR, MTX1, ZFP36
Dagger-shaped pulp calcifications: FAM20A
Dairy intolerance: CSN2
Dandy Walker cyst: DHCR7
Dandy Walker variant: MYC, OFD1, CIP2A
Dandy-Walker Syndrome, Familial: FOXC1
Danish type familial amyloid cardiomyopathy: TTR, ALB
Darier Disease, Acral Hemorrhagic Type: ATP2A2
Darier Disease, Segmental: ATP2A2
Dark yellow urine: GPC1
Daytime somnolence: APOE, PDSS2
De Barsy syndrome: ALDH18A1, PYCR1
De La Chapelle Dysplasia: SLC26A2
De Quervain Disease: ESR2, IL17B, IL20
De Sanctis-Cacchione syndrome: ERCC6
De Vaal's syndrome: AK2
Deaf-Blind Syndromes: MYO7A
Deafness (in some patients): ACTG1
Deafness and intellectual disability Martin Probst type syndrome: RAB40AL
Deafness enamel hypoplasia nail defects: PEX1, PEX6, PEX26
Deafness labyrinthine: ENPP1
Deafness, Autosomal Dominant 10: EYA4, TARID, TECTA
